Organism: Mus musculus (genes given as human orthologs)
Source: Harmonizome dataset MPO Gene-Phenotype Associations
Set type: phenotype
Association: gene-phenotype associations from phenotyping studies of knockout mice
Measurement: association by various assays depending on phenotype

Genes (12):
ADD2, ANK1, EPB41, HJV, HK1, HP, HPX, HYAL2, KLF1, SLC40A1, SPTA1, SPTB

Gene list: abnormal kidney iron level
anomaly in the amount of iron present in the kidney tissue (Mammalian Phenotype Ontology, MP_0008742)
Link: http://www.informatics.jax.org/searches/Phat.cgi?id=MP:0008742
